# pontocerebellar hypoplasia

Organism: Saccharomyces cerevisiae S288C
Source: Alliance of Genome Resources disease annotations
Evidence codes: ISS sequence or structural similarity

A neurodegenerative disease that is characterized by underdevelopment of the pons and cerebellum.

Associated genes (2):
- CLP1 (cleavage polyadenylation factor subunit CLP1): implicated, ISS based on CLP1 (Hsa) PMID:24766810
- AMD1 (AMP deaminase): implicated, ISS based on AMPD2 (Hsa) PMID:23911318

Further genes annotated to more specific terms (19):
- DID2 (Did2p)
- PHO12 (acid phosphatase PHO12)
- SEN2 (tRNA splicing endonuclease subunit SEN2)
- YJL070C (metallo-dependent hydrolase superfamily protein)
- VPS53 (Vps53p)
- YDR341C (arginine--tRNA ligase)
- PHO3 (acid phosphatase PHO3)
- CAB4 (putative pantetheine-phosphate adenylyltransferase)
- RRP40 (exosome non-catalytic core subunit RRP40)
- PHO5 (acid phosphatase PHO5)
- DIA3 (putative acid phosphatase DIA3)
- MSR1 (arginine--tRNA ligase MSR1)
- SEN54 (tRNA splicing endonuclease subunit SEN54)
- SEN34 (tRNA splicing endonuclease subunit SEN34)
- CSL4 (exosome non-catalytic core subunit CSL4)
- RRP45 (exosome non-catalytic core subunit RRP45)
- PHO11 (acid phosphatase PHO11)
- CDC40 (Cdc40p)
- RRP43 (exosome non-catalytic core subunit RRP43)

Identifier: DOID:0060264
Synonyms: congenital pontocerebellar hypoplasia; PCH; PONTONEOCEREBELLAR HYPOPLASIA
Parent terms: is a neurodegenerative disease; is a cerebellar disease
Child terms with annotated genes: pontocerebellar hypoplasia type 4 (1); pontocerebellar hypoplasia type 5 (1); pontocerebellar hypoplasia type 6 (2); pontocerebellar hypoplasia type 8 (1); pontocerebellar hypoplasia type 9 (2); pontocerebellar hypoplasia type 10 (1); pontocerebellar hypoplasia type 1 (4); pontocerebellar hypoplasia type 15 (1); pontocerebellar hypoplasia type 12 (1); pontocerebellar hypoplasia type 2 (4); pontocerebellar hypoplasia type 16 (5)
